nuclear microtubule
Drosophila melanogaster, Gene Ontology annotations

Any microtubule in the nucleus of a cell.

Identifier: GO:0005880
Parent terms: is a microtubule; part of nucleus
Aspect: cellular component
Evidence codes: IMP mutant phenotype

Genes annotated directly (1):
- awd (abnormal wing discs): located in, IMP PMID:2175255
